Organism: Rattus norvegicus
Source: Gene Ontology annotations
Aspect: biological process
Evidence codes: IBA biological aspect of ancestor; IEA electronic annotation; ISO sequence orthology

Genes annotated directly (2):
- Trim11 (tripartite motif-containing 11): involved in, IBA; IEA; ISO
- Chmp3 (charged multivesicular body protein 3): involved in, IEA

Genes annotated directly: involved in, ISO (9):
Mid2, Trim13, Trim15, Trim26, Trim32, Trim35, Trim5, Trim56, Vapb

Genes annotated directly: involved in, IEA; ISO (7):
Marchf2, Pml, Trim21, Trim25, Trim27, Trim28, Trim8

GO term: suppression of viral release by host
A process in which a host organism stops, prevents or reduces the frequency, rate or extent of the release of a virus with which it is infected, from its cells.
Identifier: GO:0044790
Synonyms: down regulation of release of virus from host; down regulation of viral exit; down regulation of viral release; down regulation of viral release from host cell; down regulation of viral shedding; down-regulation of release of virus from host
Parent terms: is a defense response to virus
